Organism: Mus musculus
Source: miEAA, GO Annotations indirect mature

microRNAs (9):
- mmu-miR-134-5p
- mmu-miR-149-5p
- mmu-miR-15a-5p
- mmu-miR-181a-5p
- mmu-miR-26a-5p
- mmu-miR-30e-5p
- mmu-miR-324-3p
- mmu-miR-34b-5p
- mmu-miR-425-5p

microRNA set: corticotropin-releasing hormone receptor 1 binding (GO:0051430)
